Organism: Mus musculus
Source: miEAA, GO Annotations indirect mature

microRNAs (1):
mmu-miR-320-3p

microRNA set: caffeine oxidase activity (GO:0034875)
